establishment or maintenance of apical/basal cell polarity (GO:0035088)
Homo sapiens, miEAA, GO Annotations indirect mature

microRNAs (96):
hsa-miR-101-3p, hsa-miR-106a-3p, hsa-miR-106a-5p, hsa-miR-106b-5p, hsa-miR-10a-3p, hsa-miR-122-5p, hsa-miR-1224-5p, hsa-miR-1236-3p, hsa-miR-1236-5p, hsa-miR-129-1-3p, hsa-miR-129-2-3p, hsa-miR-130a-3p, hsa-miR-130b-3p, hsa-miR-1323, hsa-miR-139-5p, hsa-miR-142-3p, hsa-miR-144-3p, hsa-miR-155-5p, hsa-miR-17-5p, hsa-miR-181b-2-3p, hsa-miR-181b-3p, hsa-miR-1910-5p, hsa-miR-193b-3p, hsa-miR-19a-3p, hsa-miR-19b-3p,
hsa-miR-20a-5p, hsa-miR-20b-5p, hsa-miR-26a-5p, hsa-miR-301a-3p, hsa-miR-301b-3p, hsa-miR-3163, hsa-miR-3165, hsa-miR-329-3p, hsa-miR-335-5p, hsa-miR-3609, hsa-miR-362-3p, hsa-miR-3662, hsa-miR-3666, hsa-miR-374a-5p, hsa-miR-383-5p, hsa-miR-3915, hsa-miR-3928-3p, hsa-miR-3941, hsa-miR-4264, hsa-miR-4269, hsa-miR-4290, hsa-miR-4295, hsa-miR-4420, hsa-miR-4476, hsa-miR-4509,
hsa-miR-4514, hsa-miR-454-3p, hsa-miR-455-3p, hsa-miR-4687-5p, hsa-miR-4689, hsa-miR-4692, hsa-miR-4742-5p, hsa-miR-4744, hsa-miR-4764-3p, hsa-miR-4765, hsa-miR-4772-5p, hsa-miR-4796-3p, hsa-miR-4799-5p, hsa-miR-493-3p, hsa-miR-504-3p, hsa-miR-508-5p, hsa-miR-515-5p, hsa-miR-519a-3p, hsa-miR-519b-3p, hsa-miR-519c-3p, hsa-miR-519d-3p, hsa-miR-519d-5p, hsa-miR-519e-5p, hsa-miR-520f-5p, hsa-miR-526b-3p,
hsa-miR-526b-5p, hsa-miR-539-5p, hsa-miR-545-5p, hsa-miR-548ah-5p, hsa-miR-548o-3p, hsa-miR-561-3p, hsa-miR-5695, hsa-miR-577, hsa-miR-580-3p, hsa-miR-603, hsa-miR-6515-3p, hsa-miR-665, hsa-miR-6715b-5p, hsa-miR-6779-3p, hsa-miR-6800-3p, hsa-miR-6858-5p, hsa-miR-6876-5p, hsa-miR-6880-5p, hsa-miR-8071, hsa-miR-8485, hsa-miR-93-5p
